JS-K
Homo sapiens, Probes & Drugs

Targets (5):
- MTOR (mechanistic target of rapamycin kinase): cellular pActivity 5.2
- KMT2A (lysine methyltransferase 2A): biochemical pActivity 4.72
- FTL (ferritin light chain): biochemical pActivity 4.4
- MEN1 (menin 1): biochemical pActivity 4.72
- RORC (RAR related orphan receptor C): biochemical pActivity 5.15
